Organism: Homo sapiens
Source: Probes & Drugs

Targets (4):
- ANPEP (alanyl aminopeptidase, membrane): inhibitor; biochemical pActivity 9.46
- ERAP1 (endoplasmic reticulum aminopeptidase 1): cellular pActivity 5.8
- ERAP2 (endoplasmic reticulum aminopeptidase 2): cellular pActivity 6.41
- IL1RN (interleukin 1 receptor antagonist): cellular pActivity 6.92

Compound: PMID23428964CI3
